Organism: Mus musculus
Source: ChIP-Atlas target genes
Method: ChIP-seq peaks within 1 kb of the transcription start site, averaged over public experiments; at most 1,000 genes are listed

Genes ranked by mean peak score (80):
Asmt, Oasl1, Cdc42bpa, Vmn2r4, Rps29, Rab30, Gjc1, Bmpr1a, Tlx2, Osr2, Tal1, Yes1, Klf14, Shox2, Sspn, Fam90a1b, Evx1, Apoo, Fndc3c1, Dmrt3, Tbx2, Crebzf, Wasf1, Hnf1b, B4galnt2,
Sp6, Aldh1a2, Dmbx1, Foxi3, Lhx8, Shisa3, Hey1, Dock3, Ralgps2, Cdkn2a, Zfp521, Cdc14b, Prdm14, Sash1, Ikzf3, Eomes, Fgf9, Tlx3, Rnf125, Pkp2, Chn1, Megf8, Edn1, Hoxa3, Isl1,
Mical3, Nr2f1, Wrap73, Dcbld1, Mest, Tspan33, Lrrc63, Lcp1, Nr2e1, Elobl, Prdm12, Sox21, Rimklb, Cdkl2, Tnfaip6, Sim1, Nckap1, Mreg, Dmrt2, Pls1, Gata2, Angpt1, Ubtd1, Sfi1, Zfp827,
Marcks, Nkx2-6, Pou6f1, Ptpn21, Prrg4

Factor: Phc2 (polyhomeotic 2)
